# NONMMUG032048

Organism: Mus musculus
Source: miEAA, NPInter mature

microRNAs (12):
- mmu-miR-488-3p
- mmu-miR-28a-5p
- mmu-miR-384-3p
- mmu-miR-19a-3p
- mmu-miR-299a-5p
- mmu-miR-670-3p
- mmu-miR-19b-3p
- mmu-miR-217-5p
- mmu-miR-296-5p
- mmu-miR-376c-3p
- mmu-miR-542-3p
- mmu-miR-6382
